Organism: Homo sapiens
Source: miEAA, miRPathDB GO Biological process mature

microRNAs (16):
- hsa-miR-572
- hsa-miR-361-5p
- hsa-miR-125b-1-3p
- hsa-miR-187-3p
- hsa-miR-543
- hsa-miR-6070
- hsa-let-7c-3p
- hsa-miR-4693-5p
- hsa-miR-92a-3p
- hsa-miR-490-5p
- hsa-miR-223-3p
- hsa-miR-196b-3p
- hsa-miR-505-5p
- hsa-miR-128-1-5p
- hsa-miR-31-5p
- hsa-miR-100-5p

microRNA set: negative regulation of DNA metabolic process
